microRNA set: regulation of blood vessel endothelial cell migration (GO:0043535)
Species: Mus musculus
Database: miEAA, GO Annotations indirect mature

microRNAs (13):
mmu-miR-128-3p, mmu-miR-137-3p, mmu-miR-9-5p, mmu-miR-758-3p, mmu-miR-24-3p, mmu-miR-223-3p, mmu-miR-34b-5p, mmu-miR-17-5p, mmu-miR-15a-5p, mmu-miR-103-3p, mmu-miR-301b-3p, mmu-miR-541-5p, mmu-miR-149-5p
